# response to unfolded protein (GO:0006986)

Organism: Caenorhabditis elegans
Source: WormEnrichr library Coexpression Predicted GO Biological Process 2018
Set type: genes predicted for the term from their co-expression with genes already linked to it

Genes (148):
- aagr-2 (P-type domain-containing protein)
- abce-1 (ABC transporter, class E)
- abt-4 (ABC transporter domain-containing protein)
- AC3.5 (Aminopeptidase;Aminopeptidase-like protein AC3.5)
- acly-1 (putative ATP-citrate synthase)
- adt-2 (A disintegrin and metalloproteinase with thrombospondin motifs adt-2;Peptidase M12B domain-containing protein)
- agef-1 (SEC7 domain-containing protein)
- alh-8 (putative methylmalonate-semialdehyde/malonate-semialdehyde dehydrogenase)
- alx-1 (Apoptosis-linked gene 2-interacting protein X 1)
- aman-3 (Alpha-mannosidase)
- asp-5 (Peptidase A1 domain-containing protein)
- B0303.11 (Solute carrier family 12 protein B0303.11)
- bar-1 (Beta-catenin/armadillo-related protein 1)
- bcat-1 (Branched-chain-amino-acid aminotransferase, cytosolic)
- bli-3 (Dual oxidase 1)
- C01B10.3 (Endonuclease/exonuclease/phosphatase family protein)
- C14H10.3 (Pyridoxal-dependent decarboxylase domain-containing protein 1)
- C18B2.5 (G domain-containing protein)
- C37C3.2 (Eukaryotic translation initiation factor 5)
- C38H2.2 (Glycoprotein-N-acetylgalactosamine 3-beta-galactosyltransferase 1)
- cars-1 (Cysteine--tRNA ligase, cytoplasmic)
- catp-1 (Cation-transporting P-type ATPase N-terminal domain-containing protein)
- catp-3 (Cation-transporting P-type ATPase N-terminal domain-containing protein)
- catp-7 (Cation-transporting ATPase)
- cebp-1 (CCAAT/enhancer-binding protein homolog 1)
- chc-1 (putative clathrin heavy chain 1)
- cnt-1 (ANK_REP_REGION domain-containing protein;Arf-GAP with coiled-coil, ANK repeat and PH domain-containing protein 2;Truncated cnt-1)
- copa-1 (Coatomer subunit alpha)
- copb-1 (Coatomer subunit beta)
- copb-2 (putative coatomer subunit beta')
- copg-1 (Coatomer subunit gamma;putative coatomer subunit gamma)
- cpna-1 (Copine family protein 1)
- csq-1 (Calsequestrin)
- ctsa-1.1 (Serine carboxypeptidase ctsa-1.1)
- ctsa-2 (Carboxypeptidase)
- daf-8 (Smad protein daf-8)
- dhcr-24 (Delta(24)-sterol reductase;Delta(24)-sterol reductase homolog dhcr-24)
- dnj-13 (DnaJ homolog subfamily B member 13)
- ears-1 (glutamate--tRNA ligase)
- eat-17 (Rab GTPase-activating protein eat-17)
- eat-6 (Sodium/potassium-transporting ATPase subunit alpha)
- eef-1A.2 (Elongation factor 1-alpha)
- eelo-2 (Peptidase M3A/M3B catalytic domain-containing protein)
- egl-4 (cGMP-dependent protein kinase;cGMP-dependent protein kinase egl-4)
- ego-2 (BRO1 domain-containing protein)
- elo-3 (Putative fatty acid elongase 3)
- emb-8 (NADPH--cytochrome P450 reductase)
- emb-9 (Collagen alpha-1(IV) chain)
- epg-3 (Ectopic P granules protein 3;Transmembrane protein 49)
- epg-5 (Ectopic P granules protein 5)
- erm-1 (Moesin/ezrin/radixin homolog 1)
- F54D1.6 (uncharacterized protein)
- fat-6 (Delta(9)-fatty-acid desaturase fat-6)
- fce-1 (CAAX prenyl protease 1 homolog)
- fln-1 (Calponin-homology (CH) domain-containing protein;FiLamiN (actin binding protein) homolog)
- fshr-1 (G-protein coupled receptors family 1 profile domain-containing protein)
- gba-1 (Putative glucosylceramidase 1)
- gbf-1 (Golgi-specific brefeldin A-resistance guanine nucleotide exchange factor 1 homolog)
- gck-3 (Germinal center kinase 3)
- gcn-1 (TOG domain-containing protein)
- gcp-2.1 (Glutamate carboxypeptidase 2 homolog)
- gcy-12 (Receptor-type guanylate cyclase gcy-12)
- gcy-28 (Receptor-type guanylate cyclase gcy-28)
- glna-1 (glutaminase)
- gly-5 (Polypeptide N-acetylgalactosaminyltransferase 5)
- gon-1 (A disintegrin and metalloproteinase with thrombospondin motifs gon-1;Peptidase M12B domain-containing protein)
- gon-2 (LSDAT_euk domain-containing protein;Transient receptor potential channel)
- gtl-1 (TRPM SLOG domain-containing protein)
- haf-7 (HAlF transporter (PGP related))
- hecd-1 (E3 ubiquitin-protein ligase;E3 ubiquitin-protein ligase hecd-1)
- hgap-2 (Ral GTPase-activating protein subunit alpha/beta N-terminal domain-containing protein;Rap-GAP domain-containing protein)
- him-4 (EGF-like domain-containing protein;Ig-like domain-containing protein)
- hpo-11 (Protein kinase domain-containing protein)
- hpo-29 (N-alpha-acetyltransferase 16, NatA auxiliary subunit)
- hsp-6 (Heat shock protein hsp-6)
- hsp-60 (Chaperonin homolog Hsp-60, mitochondrial;Heat shock protein 60)
- hsp-90 (Heat shock protein 90)
- ipla-1 (Intracellular phospholipase A1)
- itr-1 (Inositol 1,4,5-trisphosphate receptor itr-1)
- K02F3.2 (putative calcium-binding mitochondrial carrier K02F3.2)
- kcc-1 (K+/Cl-Cotransporter;Solute carrier family 12 member 6)
- kcc-2 (K+/Cl-Cotransporter)
- klf-1 (Kruppel-like factor 1)
- let-805 (Fibronectin type-III domain-containing protein;SHOCT domain-containing protein)
- lev-11 (Levamisole resistant protein 11;Tropomyosin;Tropomyosin isoforms a/b/d/f;Tropomyosin isoforms c/e)
- lrp-1 (Low-density lipoprotein receptor-related protein)
- mbl-1 (Muscleblind-like protein)
- mca-3 (Calcium-transporting ATPase)
- men-1 (Malic enzyme)
- mlk-1 (Mitogen-activated protein kinase kinase kinase mlk-1)
- mrp-1 (ABC-type glutathione-S-conjugate transporter)
- ncr-1 (NPC intracellular cholesterol transporter 1 homolog 1)
- nep-2 (Neprilysin-2)
- nhx-4 (Sodium/hydrogen exchanger)
- nhx-8 (Sodium/hydrogen exchanger)
- nkb-1 (Sodium/potassium-transporting ATPase subunit beta-1)
- nsun-2 (Doublecortin domain-containing protein;SAM-dependent MTase RsmB/NOP-type domain-containing protein;tRNA (cytosine(34)-C(5))-methyltransferase)
- nuo-5 (NADH-ubiquinone oxidoreductase 75 kDa subunit, mitochondrial)
- nxf-1 (Nuclear RNA export factor 1)
- pad-1 (Protein pad-1)
- par-1 (Serine/threonine-protein kinase par-1)
- pezo-1 (Piezo-type mechanosensitive ion channel component 1)
- pgm-1 (phosphoglucomutase (alpha-D-glucose-1,6-bisphosphate-dependent))
- pgp-11 (P-GlycoProtein related)
- pgp-3 (Multidrug resistance protein pgp-3)
- pifk-1A (1-phosphatidylinositol 4-kinase;PhosphoInositide Four Kinase (PI-4 Kinase))
- pitr-1 (Phosphate transporter)
- pod-2 (acetyl-CoA carboxylase;biotin carboxylase)
- pph-5 (Serine/threonine specific protein phosphatases domain-containing protein;Serine/threonine-protein phosphatase 5)
- R08F11.1 (Glycosyl-hydrolase family 116 catalytic region domain-containing protein;Non-lysosomal glucosylceramidase)
- rabx-5 (Rab5 GDP/GTP exchange factor)
- rack-1 (Small ribosomal subunit protein RACK1)
- rbc-1 (RAVE complex protein Rav1 C-terminal domain-containing protein)
- rde-12 (DEAD-box ATP-dependent RNA helicase rde-12)
- rle-1 (Regulation of longevity by E3 ubiquitin-protein ligase)
- rme-1 (Dynamin-type G domain-containing protein)
- rme-8 (J domain-containing protein)
- rps-4 (Small ribosomal subunit protein eS4)
- sec-16A.1 (Protein transport protein sec-16A.1)
- sec-23 (Protein transport protein SEC23)
- skn-1 (BZIP domain-containing protein;Protein skinhead-1)
- smp-2 (Sema domain-containing protein)
- spl-3 (sphinganine-1-phosphate aldolase)
- srdh-1 (L-serine deaminase)
- T04B8.5 (Solute carrier family 12 member 9)
- tars-1 (Threonine--tRNA ligase, cytoplasmic;threonine--tRNA ligase)
- tat-5 (Phospholipid-transporting ATPase;putative phospholipid-transporting ATPase tat-5)
- tbc-14 (TBC1 domain family member 15)
- tdo-2 (Tryptophan 2,3-dioxygenase)
- tpi-1 (Triosephosphate isomerase)
- trpp-8 (Trafficking protein particle complex subunit 8)
- tsg-101 (Tumor susceptibility gene 101 protein)
- tsn-1 (Staphylococcal nuclease domain-containing protein 1)
- tub-2 (Tubby C-terminal domain-containing protein)
- unc-116 (Kinesin heavy chain)
- unc-52 (Basement membrane proteoglycan;Basement membrane-specific heparan sulfate proteoglycan core protein;Ig-like domain-containing protein)
- uso-1 (Uso1_p115_head domain-containing protein)
- vab-10 (Calponin-homology (CH) domain-containing protein;GAR domain-containing protein;Microtubule-actin cross-linking factor 1;Nesprin-1;Spectrin beta chain)
- vab-19 (ANK_REP_REGION domain-containing protein)
- vglu-2 (Major facilitator superfamily (MFS) profile domain-containing protein)
- vha-6 (V-type proton ATPase 116 kDa subunit a 3)
- wars-1 (Tryptophan--tRNA ligase, cytoplasmic)
- Y38F2AR.12 (5-oxoprolinase;Hydantoinase B/oxoprolinase domain-containing protein)
- Y41D4A.4 (Transmembrane 9 superfamily member)
- Y47G6A.5 (Tyrosine-protein kinase)
- Y54E2A.4 (Activating signal cointegrator 1 complex subunit 3;SEC63 domain-containing protein)
- Y70G10A.3 (Solute carrier organic anion transporter family member)
- Y92H12A.2 (E3 ubiquitin-protein ligase;HECT-type E3 ubiquitin transferase)
